Organism: Caenorhabditis elegans
Source: WormBase phenotype annotations

Genes whose perturbation gives this phenotype (12):
- clk-1 (NADPH-dependent 3-demethoxyubiquinone 3-hydroxylase, mitochondrial): (allele) WBPaper00031241
- daf-16 (Forkhead box protein O): (allele) WBPaper00031241
- eat-2 (Neuronal acetylcholine receptor subunit eat-2): (allele) WBPaper00031241
- mod-5 (Transporter): (allele) WBPaper00031241
- R13H8.3 (ncRNA): (allele) WBPaper00031241
- R13H8.5 (ncRNA): (allele) WBPaper00031241
- R13H8.6: (allele) WBPaper00031241
- ser-3 (G-protein coupled receptors family 1 profile domain-containing protein): (allele) WBPaper00031241
- ser-4 (G-protein coupled receptors family 1 profile domain-containing protein): (allele) WBPaper00031241
- teg-4 (Splicing factor 3B subunit 3): (allele) WBPaper00031241
- tph-1 (Biopterin-dependent aromatic amino acid hydroxylase family profile domain-containing protein): (allele) WBPaper00031241
- ZK1290.18 (ncRNA): (allele) WBPaper00031241

Phenotype: methiothepin resistant
Animals fail to respond to the concentration of methiothepin that elicits a response in control animals. Alternatively, animals require increased concentration or longer exposure to this compound to elicit the response compared to control animals.
Identifier: WBPhenotype:0001602
Parent terms: is a chemical resistant; is a biogenic amine receptor antagonist resistant
